Organism: Homo sapiens
Source: ChEA3 tissue library, hematopoietic
Content: genes co-expressed with the factor in samples of this tissue

Co-expressed genes (300):
CLPTM1LP1, RP11-408E5.8, AP000563.2, AC103564.6, CD320, RP11-57A19.4, SNAPC3, ZNF189, RP11-629B11.4, CU104787.1, PXK, RNF126, RP11-640N20.9, SGSH, RBMX2P3, TRAV9-1, CELA3A, UBE2Q2, EXOGP1, MAIP1, RABL6, PRSS42P, LACTB, MED28P1, ANTXR2,
RPAIN, LA16C-60G3.5, WFDC8, PRAMEF15, RP11-536C10.13, CFAP410, TEX55, RPL30P10, AC024592.12, NOP10, RP11-478C6.2, PRAF2, LHX1, DCXR, TRGVB, ARMC6, RP11-274J7.3, UBE2V1P11, ADGRV1, ANKS1B, RP11-368M16.7, PTPN18, NDUFA11, GRAMD2B, CASQ2,
HCRT, ACAT1, HOATZ, CLUH, GML, HCST, ARL14, TMEM92, ATP5F1D, DENND5A, ARIH2P1, RP11-511B7.1, CHURC1-FNTB, USP17L18, SLC10A5P1, SNRPFP1, MTCO2P18, GRAMD4P4, PEAK3, SNU13, GRAMD4P8, RP11-322E11.6, OR4C12, RPP14, CGN,
HJURP, XKR5, SEMG1, ZNF541, IZUMO1, ASB4, RPS3AP50, ANKRD62, RP11-680G24.1, RP11-73B8.3, TRAPPC2P5, RP11-641A6.8, PRMT5P1, TMF1P1, UBL5P2, RP5-1065J22.4, OR8B12, RP11-805L22.1, RP11-420H19.2, ZNF674, RP11-583F24.5, AC009237.5, MRPS31P1, RAB15, RP11-643N23.1,
IGLV3-15, OR5AK1P, SMC5, NDUFB8P2, PRM1, MTCL1P1, OR5B1P, HEBP1, ZNF286B, CLEC7A, CECR2, OR13J1, C1QTNF6, CTD-2518G19.1, PIN1, RP4-801G22.3, PPIAP17, FBXO27, OR13C6P, RPL29P29, SEL1L2, HSP90AA2P, RP11-463J7.3, PPP4R3B, ST7L,
IGHVII-26-2, RP11-49C9.2, SRPK3, PARD6G, RPS20P31, AC092580.2, ATP5MJ, WTAPP1, RP3-412A9.12, HMGB1P41, RP11-310K10.1, AC063976.7, RP11-72M10.8, ZNF331, CCPG1, DMC1, EGR4, NDUFAF2, RP11-66N5.2, HMGB1P42, UGT2B25P, DNAJA1P1, IGSF8, CTD-3187F8.12, AGBL2,
AP001342.1, PICK1, CDNF, PHB1P13, DNPEP, DCAF8, RP11-347C12.8, DOK3, RP4-640E24.1, RP11-380N8.6, RABEP2, DUX4L19, BTF3L4P1, RP13-926M18.1, UBE2V1P9, GRK6, TNIP2, OR5B15P, MRE11, RP5-837O21.2, HMGN3, ZNF586, RPL12P12, ILF2P1, CD302,
RP5-1053E7.3, PDXP, RP11-342M1.7, NHERF1, NEK4P3, MCFD2P1, ARL2BPP5, CLDN4, ARHGAP42P4, HMGN2P9, PVR, RIN1, PDCD7, DNAAF6, EGLN1, NOS2, TRIM64FP, RP3-507I15.1, IGLV3-24, COXFA4, HMGA1P3, POLR1A, WDR45B, RTF1, TMBIM4,
RP3-449O17.1, TRGC2, RNF223, OR10P1, MBTPS2, MAS1, CAP1, DENND4B, HMGB1P38, LEP, ODR4, OR5BE1P, SLC9A3P1, PHKA1P1, NUFIP1P1, KB-1582A10.1, RP11-822P1.1, TRMT112P5, RP11-215I16.1, ITFG1, USP12PY, AC006499.4, OR2T3, MTND4LP9, RP11-504E21.1,
AC114973.1, RP5-1147A1.1, CROCCP2, TAF8, RP5-1003J2.4, SUMO2P7, HRH4, RP11-241F15.9, OR8B10P, TMEM270, IQSEC3, SERPINA9, AC080002.1, ZNF474, VENTXP4, TCEAL3, FREM2, SULT2B1, TAF1L, C1orf94, PDLIM1P3, RPL7AP57, SPACA7, VTA1P2, IFT172,
TFAMP2, HOXD12, IKZF1, MBD3, SCN10A, OR4D11, TNFRSF1A, RP11-652G5.1, KHSRPP1, RP11-812E19.10, RP11-235D19.4, NIPA2P2, APRT, SETD4, CPA6, MTCO2P16, AC015977.5, IQCE, TCAM1P, F9, IMPA1P1, GJA10, RP11-355I22.8, STK32C, AC004069.1,
TMEM62, HEATR5A, RFC3P1, OR4D2, CTD-2037K23.1, FOXP3, PRKRIP1, MATK, RP11-266I3.7, KRTAP6-2, CGAS, UNGP1, MTND4LP12, CAP2, OR4A43P, RP11-639F1.3, DEFA10P, RP4-778K6.1, CTD-2028E8.1, EHMT1, MTMR6, RP11-973N13.2, HROB, AC013470.6, MRPL28

Transcription factor: RXRG (retinoid X receptor gamma)
